# AFF3

Organism: Homo sapiens
Source: Harmonizome dataset Pathway Commons Protein-Protein Interactions
Set type: interacting protein
Association: protein-protein associations from low-throughput or high-throughput protein-protein interaction data
Measurement: association by data aggregation

AF4/FMR2 family, member 3. This gene encodes a tissue-restricted nuclear transcriptional activator that is preferentially expressed in lymphoid tissue. Isolation of this protein initially defined a highly conserved LAF4/MLLT2 gene family of nuclear transcription factors that may function in lymphoid development and oncogenesis. In some ALL patients, this gene has been found fused to the gene for MLL. Multiple alternatively spliced transcript variants that encode different proteins have been found for this gene. [provided by RefSeq, Jul 2008] (NCBI Entrez Gene Database, 3899)

Genes (22):
AFF1, AFF4, AIP, CCNT1, CCNT2, CDC37, CDK12, CDK15, CDK9, FGFR1, FGFR4, FKBP5, HEXIM1, HEXIM2, HSP90AA1, HSP90AB1, LARP7, MEPCE, MLLT1, MLLT3, STIP1, TRAP1

Link: http://www.ncbi.nlm.nih.gov/gene/3899
